Organism: Homo sapiens
Source: Enrichr library GlyGen Glycosylated Proteins 2022
Set type: proteins carrying a glycan
Resource: https://www.glygen.org/

Genes (43):
ACP2, BCHE, BST1, BTD, C3, C4A, CD63, CEACAM5, CEACAM6, CFI, COL1A1, CPE, CTSZ, DPP7, FKBP10, FN1, GAA, GGH, GNS, GUSB, HPX, HYOU1, IDS, LAMC1, LAMP1,
LAMP2, LGALS3BP, MAN2B1, MUC5B, NAGLU, NOMO1, NOMO2, NRCAM, PLOD2, PLOD3, PLXNC1, PPT2, PSAP, SERPIND1, SERPINH1, SLC4A5, TRAF3IP2, VWF

Gene set: G41247ZX
